Organism: Homo sapiens
Source: Rat Genome Database disease ontology annotations
Evidence codes: IAGP association of genotype and phenotype

Genes annotated directly (1):
- IL21 (interleukin 21): IAGP from OMIM

Disease: common variable immunodeficiency 11
A common variable immunodeficiency that has material basis in homozygous mutation in the IL21 gene on chromosome 4q27.
Identifier: DOID:0081153
Synonyms: CVID11; IMMUNODEFICIENCY, COMMON VARIABLE, 11
Parent terms: is a autosomal recessive disease; is a common variable immunodeficiency
